Relations of Homo sapiens RAB11FIP5 in MSigDB transcription factor motif sets, through Pathway Commons

RAB11FIP5 has its expression controlled by ESRRA; FOXO4; SF1; SP1.